SHROOM1 (Homo sapiens): relations recorded in curated interaction databases

SHROOM1 interacts with AFDN (BioGRID) [PMID 34079125]; ATG16L1 (BioGRID) [PMID 37689310]; BAG2 (BioGRID) [PMID 33961781]; CLK1 (BioGRID) [PMID 26167880]; DUSP16 (BioGRID) [PMID 33961781]; DYRK1A (BioGRID) [PMID 30773093]; GARRE1 (BioGRID) [PMID 29395067]; HSPA2 (BioGRID) [PMID 33961781]; LZTS2 (BioGRID) [PMID 29395067]; MCAM (BioGRID) [PMID 19137261]; NYX (IntAct/BioGRID) [PMID 26186194, 28514442, 33961781]; SFN (IntAct) [PMID 15778465]; SOCS2 (BioGRID) [PMID 28883622]; XPO1 (BioGRID) [PMID 26673895]; YWHAB (IntAct/BioGRID) [PMID 28514442, 33961781]; YWHAG (IntAct/BioGRID) [PMID 28514442, 33961781]; YWHAH (IntAct/BioGRID) [PMID 28514442, 33961781]; YWHAQ (IntAct/BioGRID) [PMID 28514442, 33961781].